Set: protein tyrosine phosphatase activity (GO:0004725)
Species: Caenorhabditis elegans
Database: WormEnrichr library GO Molecular Function GeneRIF Predicted zscore
Set type: genes predicted for the term from their co-expression with genes already linked to it

Genes (200):
aat-3 anoh-2 apr-1 athp-2 attf-3 B0228.6 B0491.6 B0511.12 baz-2 bltp-2 brf-1 bris-1 bug-1 C01F1.6 C14A11.2 C32D5.10 C50B6.3 C50F2.2 cam-1 cbp-1 cdh-3 cdh-4 ceh-44 ceh-58 cfp-1
che-2 cip-2A clr-1 cls-3 cnk-1 coh-1 crml-1 csk-1 daf-1 daf-19 dcap-2 ddr-2 dgk-4 dip-2 dnj-5 dnj-8 dpy-21 dpy-28 efn-4 egl-27 egl-46 emb-5 F12F6.1 F14B4.1 F23D12.2
F26G1.1 F31F6.2 F41H10.3 F47G4.4 F54C8.6 F56C9.10 fmi-1 fmil-1 fnip-2 fzr-1 gei-17 gld-3 gldi-3 glp-1 gogo-1 gon-14 grk-1 gsox-1 hmp-1 hmp-2 hmr-1 hsr-9 ikke-1 imb-2 ing-3
inx-7 jac-1 jmjd-2 K09E3.7 K09F5.6 kin-4 lag-1 lat-1 let-526 let-711 let-765 lex-1 lin-36 lin-5 lin-59 lst-6 M01B12.4 M04F3.5 mab-20 maco-1 magi-1 mapk-15 mbk-2 meg-1 meg-2
mel-11 mep-1 mex-5 mex-6 mig-38 miz-1 mrck-1 mtm-3 mtm-6 nhl-2 nhr-20 nhr-66 nhr-71 nlr-1 noca-1 npp-10 par-3 patr-1 pgap-1 phac-1 picc-1 pis-1 plx-1 plx-2 pole-1
pqe-1 pqn-20 pqn-65 pqn-87 prp-8 ptc-1 ptp-3 ptr-2 puf-5 puf-6 pup-2 R04E5.8 rbr-2 rcor-1 ret-1 rig-4 rin-1 rpi-2 rskn-1 sam-10 sax-2 sax-3 sax-7 scpl-3 sel-5
set-16 set-19 set-20 sin-3 smk-1 snf-6 snx-27 spc-1 spn-4 sqv-5 srgp-1 ssl-1 sumv-1 sup-17 sur-2 syd-1 T04C9.1 T11G6.5 T28B11.1 ten-1 tlk-1 tmem-131 tol-1 tra-2 trcs-2
trpp-9 ttc-17 ubr-5 unc-16 unc-26 unc-34 unc-40 unc-71 usp-46 vab-1 vps-50 wnk-1 xpo-1 Y43F8C.3 Y48G1C.8 Y50D7A.8 Y77E11A.7 zag-1 zfp-1 zif-1 ZK287.1 ZK524.4 ZK688.5 znf-236 zyg-11
